# regulation of intestinal epithelial structure maintenance (GO:0060730)

Organism: Rattus norvegicus
Source: miEAA, GO Annotations indirect mature

microRNAs (6):
rno-miR-124-3p, rno-miR-190a-5p, rno-miR-30a-5p, rno-miR-30c-5p, rno-miR-338-3p, rno-miR-383-5p
